# hsa-miR-4489

Organism: Homo sapiens
Source: Harmonizome dataset TargetScan Predicted Conserved microRNA Targets
Set type: microRNA
Association: target gene-microRNA associations predicted using conserved miRNA seed sequences
Measurement: association by computational motif search

Genes (88):
- IFFO2 (intermediate filament family orphan 2)
- KNG1 (kininogen 1)
- CARD6 (caspase recruitment domain family member 6)
- DNPH1 (2'-deoxynucleoside 5'-phosphate N-hydrolase 1)
- DUSP4 (dual specificity phosphatase 4)
- NR2E3 (nuclear receptor subfamily 2 group E member 3)
- ZC3H12C (zinc finger CCCH-type containing 12C)
- CLCA2 (chloride channel accessory 2)
- SLC25A14 (solute carrier family 25 member 14)
- SMAGP (small cell adhesion glycoprotein)
- SYT9 (synaptotagmin 9)
- GOLPH3L (golgi phosphoprotein 3 like)
- TGFB2 (transforming growth factor beta 2)
- RNF169 (ring finger protein 169)
- DOK6 (docking protein 6)
- CCDC140 (CCDC140 long non-coding RNA)
- HPCAL4 (hippocalcin like 4)
- TCOF1 (treacle ribosome biogenesis factor 1)
- NONO (non-POU domain containing octamer binding)
- RIC8B (RIC8 guanine nucleotide exchange factor B)
- KHDRBS1 (KH RNA binding domain containing, signal transduction associated 1)
- SGSM2 (small G protein signaling modulator 2)
- CBX5 (chromobox 5)
- HIC1 (HIC ZBTB transcriptional repressor 1)
- ADCY6 (adenylate cyclase 6)
- WASL (WASP like actin nucleation promoting factor)
- MED29 (mediator complex subunit 29)
- KCNA3 (potassium voltage-gated channel subfamily A member 3)
- FAM117B (family with sequence similarity 117 member B)
- STAMBP (STAM binding protein)
- VSX2 (visual system homeobox 2)
- GNL1 (G protein nucleolar 1)
- ABR (ABR activator of RhoGEF and GTPase)
- CLDN19 (claudin 19)
- MFN2 (mitofusin 2)
- POGK (pogo transposable element derived with KRAB domain)
- PPARD (peroxisome proliferator activated receptor delta)
- MARK1 (microtubule affinity regulating kinase 1)
- KCNC4 (potassium voltage-gated channel subfamily C member 4)
- INPP5B (inositol polyphosphate-5-phosphatase B)
- ST3GAL1 (ST3 beta-galactoside alpha-2,3-sialyltransferase 1)
- UBE3A (ubiquitin protein ligase E3A)
- FAM53C (family with sequence similarity 53 member C)
- FBXO28 (F-box protein 28)
- AP2A1 (adaptor related protein complex 2 subunit alpha 1)
- ESRRA (estrogen related receptor alpha)
- PI16 (peptidase inhibitor 16)
- ANGEL1 (angel homolog 1)
- TAL1 (TAL bHLH transcription factor 1, erythroid differentiation factor)
- ECE1 (endothelin converting enzyme 1)
- CLIP3 (CAP-Gly domain containing linker protein 3)
- SUN2 (Sad1 and UNC84 domain containing 2)
- NFIX (nuclear factor I X)
- ZNF618 (zinc finger protein 618)
- SCNN1G (sodium channel epithelial 1 subunit gamma)
- PHC2 (polyhomeotic homolog 2)
- TRARG1 (trafficking regulator of GLUT4 (SLC2A4) 1 (gene/pseudogene))
- CLCF1 (cardiotrophin like cytokine factor 1)
- CDK6 (cyclin dependent kinase 6)
- N4BP3 (NEDD4 binding protein 3)
- TOMM34 (translocase of outer mitochondrial membrane 34)
- EBF4 (EBF transcription factor 4)
- CPEB2 (cytoplasmic polyadenylation element binding protein 2)
- ABHD4 (abhydrolase domain containing 4, N-acyl phospholipase B)
- TACC1 (transforming acidic coiled-coil containing protein 1)
- FBXO41 (F-box protein 41)
- CLMN (calmin)
- WDR82 (WD repeat domain 82)
- PNMA5 (PNMA family member 5)
- NGFR (nerve growth factor receptor)
- PTMS (parathymosin)
- SCUBE3 (signal peptide, CUB domain and EGF like domain containing 3)
- ITPR2 (inositol 1,4,5-trisphosphate receptor type 2)
- MIDEAS (mitotic deacetylase associated SANT domain protein)
- LRCH4 (leucine rich repeats and calponin homology domain containing 4)
- UTP25 (UTP25 small subunit processome component)
- DRP2 (dystrophin related protein 2)
- FGFR1 (fibroblast growth factor receptor 1)
- LMX1B (LIM homeobox transcription factor 1 beta)
- ST8SIA2 (ST8 alpha-N-acetyl-neuraminide alpha-2,8-sialyltransferase 2)
- CPLX2 (complexin 2)
- SCN3B (sodium voltage-gated channel beta subunit 3)
- PDE4A (phosphodiesterase 4A)
- ELAPOR1 (endosome-lysosome associated apoptosis and autophagy regulator 1)
- KPNA6 (karyopherin subunit alpha 6)
- PLXNA1 (plexin A1)
- PTPRT (protein tyrosine phosphatase receptor type T)
- TET3 (tet methylcytosine dioxygenase 3)

Link: http://www.targetscan.org/cgi-bin/targetscan/vert_70/targetscan.cgi?mirg=hsa-miR-4489
